Organism: Rattus norvegicus
Source: Rat Genome Database disease ontology annotations
Evidence codes: ISO sequence orthology

Genes annotated directly (3):
- Cd274 (CD274 molecule): ISO PMID:25907244
- Igf2 (insulin-like growth factor 2): ISO PMID:12927688
- Pdcd1 (programmed cell death 1): ISO PMID:25907244

Further genes annotated to more specific terms (4):
RT1-Db1, RT1-Bb, Tlr2, Timd4

Disease: Hepatic Echinococcosis
Liver disease caused by infections with parasitic tapeworms of the genus ECHINOCOCCUS, such as Echinococcus granulosus or Echinococcus multilocularis. Ingested Echinococcus ova burrow into the intestinal mucosa. The larval migration to the liver via the PORTAL VEIN leads to watery vesicles (HYDATID CYST).
Identifier: DOID:9006925
Synonyms: echinococcosis of liver; Hepatic Echinococcoses; Hepatic Hydatid Cyst; Hepatic Hydatid Cysts; Hepatic Hydatidosis; liver echinococcus
Parent terms: is a echinococcosis; is a Parasitic Liver Diseases
Child terms with annotated genes: alveolar echinococcosis (5)
